pyruvate kinase complex (GO:1902912)
Mus musculus, miEAA, GO Annotations indirect mature

microRNAs (1):
- mmu-miR-122-5p
